microRNA set: GDP-L-fucose salvage (GO:0042352)
Species: Homo sapiens
Database: miEAA, GO Annotations indirect mature

microRNAs (3):
hsa-miR-618, hsa-miR-92a-3p, hsa-miR-93-3p
